GO term: oxygen sensor activity
Species: Candida parapsilosis CDC317
Database: Gene Ontology annotations
Description: Binding to and responding, e.g. by conformational change, to changes in the cellular level of oxygen (O2).
Identifier: GO:0019826
Parent terms: is a molecular sensor activity
Aspect: molecular function
Evidence codes: IEA electronic annotation

Genes annotated directly (1):
- OFD1 (oxidative DNA demethylase): enables, IEA
